Disease: autosomal dominant hyperinsulinism due to Kir6.2 deficiency
Species: Homo sapiens
Database: GenCC gene-disease validity submissions
Identifier: MONDO:0017185

Genes (1):
- KCNJ11 (potassium inwardly rectifying channel subfamily J member 11): supportive (autosomal dominant, Orphanet) PMID:18596924 PMID:25733449
